Relations of Homo sapiens IRF3 in curated interaction databases, through Pathway Commons

IRF3 interacts with AARSD1 (IntAct) [PMID 25036637]; ADGRL2 (IntAct/BioGRID) [PMID 25609649]; AHSA1 (IntAct) [PMID 25036637]; AKT1 (BioGRID) [PMID 21106850]; ANKRD40 (IntAct/BioGRID) [PMID 28514442, 33961781]; APEX1 (BioGRID) [PMID 28986522]; ASMTL (IntAct/BioGRID) [PMID 25609649]; ATF2 (BIND) [PMID 15510218]; ATP1A3 (BioGRID) [PMID 33961781]; AXL (BioGRID) [PMID 33961781]; BAX (IntAct) [PMID 20360684]; BCAS3 (IntAct/BioGRID) [PMID 25609649]; BCAS4 (BioGRID) [PMID 25609649]; C5orf34 (IntAct/BioGRID) [PMID 28514442, 33961781]; CALCOCO2 (BioGRID) [PMID 32476569, 35100065, 35914352]; CASP8 (BioGRID) [PMID 35831314]; CBL (BioGRID) [PMID 27503123]; CCDC47 (BioGRID) [PMID 33961781]; CCDC88A (IntAct/BioGRID) [PMID 28514442]; CCNA2 (BIND) [PMID 15315758, 15502848]; CENPE (BIND) [PMID 15315758, 15502848]; CITED1 (BIND) [PMID 9488451]; CREBBP (BIND/IntAct/DIP/BioGRID/HPRD) [PMID 9488451, 9566918, 9660935, 10082512, 10521456, 11314014 and 18 more]; CSNK1G3 (BioGRID) [PMID 33961781]; CUL1 (BioGRID) [PMID 17015689].
IRF3 interacts with CXCL10 (BIND) [PMID 15315758, 15502848]; CXCL8 (BIND) [PMID 15315758, 15502848]; DCTN1 (IntAct/BioGRID) [PMID 25609649]; DDX3X (BioGRID) [PMID 27980081]; DEAF1 (BioGRID) [PMID 23846693]; DOCK7 (IntAct/BioGRID) [PMID 28514442]; EP300 (IntAct/BioGRID/HPRD) [PMID 9488451, 9660935, 11314014, 11940575, 12473110, 20604809 and 1 more]; ESYT2 (IntAct/BioGRID) [PMID 25609649]; EWSR1 (IntAct/BioGRID) [PMID 20211142]; FAM20C (IntAct) [PMID 22582013]; FASN (IntAct/BioGRID) [PMID 25609649]; FBXO17 (BioGRID) [PMID 27956528]; FBXO6 (BioGRID) [PMID 31308089]; FBXO7 (BioGRID) [PMID 27503909]; FBXO8 (BIND) [PMID 15315758, 15502848]; FGF2 (BIND) [PMID 15315758, 15502848]; FKBP8 (BioGRID) [PMID 30267576]; FLOT1 (IntAct/BioGRID) [PMID 35140242]; FLOT2 (IntAct/BioGRID) [PMID 35140242]; FOXO1 (BioGRID) [PMID 23532851, 33187908]; GAPDH (IntAct) [PMID 17599067]; GLMN (IntAct/BioGRID) [PMID 28514442, 33961781]; GRIP1 (IntAct/HPRD) [PMID 16362036]; GSS (IntAct) [PMID 18309294]; HDAC2 (BioGRID) [PMID 36173315].
IRF3 interacts with HDAC3 (BioGRID) [PMID 22027828]; HERC5 (BioGRID) [PMID 20308324]; HK2 (IntAct/BioGRID) [PMID 25609649]; HNRNPH1 (BioGRID) [PMID 26760575]; HSP90AA1 (BioGRID) [PMID 16394098, 20628368, 29743370]; HSP90AB1 (IntAct) [PMID 22939624]; IFI27 (IntAct) [PMID 22427340]; IKBKB (IntAct) [PMID 21782231]; IKBKE (IntAct/BioGRID/HPRD) [PMID 12692549, 18636086, 19153231, 19380580, 22072751, 27622505 and 2 more]; IPO5 (BioGRID) [PMID 26811330]; IRF1 (IntAct) [PMID 32878885]; IRF5 (BioGRID/HPRD) [PMID 11303025]; IRF7 (BioGRID/HPRD) [PMID 11162841, 18641315]; JMJD6 (BioGRID) [PMID 33684176]; JUN (BIND) [PMID 15510218]; KIT (IntAct/BioGRID) [PMID 25609649]; KPNA2 (IntAct/BioGRID) [PMID 34950606]; KPNA6 (IntAct/BioGRID) [PMID 34950606]; LRBA (BIND) [PMID 15315758, 15502848]; LRWD1 (BioGRID) [PMID 33961781]; MAFB (IntAct/BioGRID) [PMID 20581830]; MAP1LC3B (BioGRID) [PMID 35100065]; MAP3K14 (BioGRID) [PMID 30018345]; MAP4K1 (BioGRID) [PMID 34908452]; MAPK8 (BioGRID) [PMID 19153595].
IRF3 interacts with MAPK9 (BioGRID) [PMID 19153595]; MAVS (IntAct/BioGRID/HPRD) [PMID 16153868, 21782231, 21903422, 22908223, 24379373, 25636800]; MAX (BIND) [PMID 12808131]; MED13 (BIND) [PMID 15315758, 15502848]; MID1 (BioGRID) [PMID 33513265]; MOCOS (IntAct/BioGRID) [PMID 28514442, 33961781, 35831314]; MOCS3 (BioGRID) [PMID 33961781]; MSRA (IntAct/BioGRID) [PMID 28514442, 33961781]; MYC (BIND) [PMID 12808131]; NBR1 (BioGRID) [PMID 35914352]; NEK1 (BIND) [PMID 15315758, 15502848]; NUDT5 (BioGRID) [PMID 35831314]; NUP62 (IntAct) [PMID 17599067]; OGT (BioGRID) [PMID 32994395]; ONECUT1 (BIND) [PMID 14988562]; OTUD1 (BioGRID) [PMID 30100102, 32075857]; OTUD7B (BioGRID) [PMID 35100065]; OTULIN (BioGRID) [PMID 34545182]; PDGFC (BIND) [PMID 15315758, 15502848]; PEX19 (IntAct/BioGRID) [PMID 21988832]; PIAS4 (IntAct/BioGRID/HPRD) [PMID 15251447]; PIN1 (BioGRID) [PMID 16699525]; PINK1 (BioGRID) [PMID 31139191]; PKD2 (BIND) [PMID 15315758, 15502848]; POLR2A (BioGRID) [PMID 23994473].
IRF3 interacts with PPIB (HPRD) [PMID 15764595]; PPIP5K1 (BioGRID) [PMID 18636086]; PPP2CA (IntAct/BioGRID) [PMID 27956528, 32878885]; PRDX1 (BioGRID/HPRD) [PMID 16189514]; PRKN (BioGRID) [PMID 35256949, 35509820]; PSEN2 (BioGRID) [PMID 33961781]; PSMA5 (IntAct/BioGRID) [PMID 25609649]; PSMB7 (IntAct/BioGRID) [PMID 35140242]; PSMD14 (BioGRID) [PMID 32476569]; PTGES3L-AARSD1 (IntAct) [PMID 25036637]; PTPN13 (BIND) [PMID 15315758, 15502848]; RB1 (IntAct/BioGRID) [PMID 21903422]; RBL1 (IntAct/BioGRID) [PMID 21903422]; RBL2 (IntAct/BioGRID) [PMID 21903422]; RELA (HPRD) [PMID 14557267]; RFC1 (BIND) [PMID 15315758, 15502848]; RIGI (BioGRID) [PMID 16153868, 18636086]; RIOK3 (IntAct) [PMID 24807708]; SALL2 (IntAct/BioGRID) [PMID 25609649]; SERPINB2 (HPRD) [PMID 12883638]; SGTA (IntAct/BioGRID) [PMID 21988832]; SLMAP (IntAct/BioGRID) [PMID 25609649]; SMAD2 (BioGRID) [PMID 14729983]; SMAD4 (BioGRID) [PMID 14729983]; SMC1A (IntAct/BioGRID) [PMID 25609649].
IRF3 interacts with SMC2 (IntAct/BioGRID) [PMID 25609649]; SMURF2 (BIND/HPRD) [PMID 15761153]; SOCS1 (BioGRID) [PMID 21079688, 29991678]; SORT1 (IntAct/BioGRID) [PMID 25609649]; SQSTM1 (BioGRID) [PMID 32476569, 35100065, 35914352]; STING1 (IntAct/BioGRID) [PMID 23746807, 24622840, 25636800, 30018345, 33086059]; SYNGR3 (IntAct/BioGRID) [PMID 25609649]; SYT1 (HPRD) [PMID 16143103]; TAF1 (BIND) [PMID 12808131]; TANK (BioGRID) [PMID 17823124]; TBC1D1 (BIND) [PMID 15315758, 15502848]; TBK1 (IntAct/BioGRID/HPRD) [PMID 12692549, 15841462, 16394098, 17599067, 17618271, 18583960 and 21 more]; TELO2 (BioGRID) [PMID 33961781]; TEX36 (BioGRID) [PMID 25609649]; TICAM1 (BioGRID/HPRD) [PMID 14739303, 25636800]; TICAM2 (HPRD) [PMID 14517278]; TLR2 (BioGRID) [PMID 17126870]; TMEM132A (BioGRID) [PMID 33961781]; TOMM70 (BioGRID) [PMID 20628368]; TRAF2 (IntAct/BioGRID) [PMID 21782231, 25636800]; TRAF3 (BioGRID) [PMID 22079989, 27980081]; TRAF3IP2 (BioGRID) [PMID 23066157]; TRAF6 (IntAct/BioGRID) [PMID 21782231, 25636800]; TRIM21 (BioGRID) [PMID 18641315, 19265157, 22479513]; TRIM25 (BioGRID) [PMID 29117863].
IRF3 interacts with TRIM26 (BioGRID) [PMID 25763818]; TRIM55 (BioGRID) [PMID 31391242]; TRIM63 (BioGRID) [PMID 31391242]; TRIM67 (BioGRID) [PMID 36215168]; TRO (IntAct/BioGRID) [PMID 25609649]; TUBB8 (BioGRID) [PMID 25609649]; UBA1 (BioGRID) [PMID 34193603]; UBB (IntAct) [PMID 24622840]; UBE3A (BioGRID) [PMID 30690483]; UFL1 (BioGRID) [PMID 32545848]; ULK1 (BioGRID) [PMID 26347139]; USP19 (IntAct/BioGRID) [PMID 28514442, 33961781]; VDAC1 (IntAct) [PMID 21782231]; WDR19 (BIND) [PMID 15315758, 15502848]; WDR82 (BioGRID) [PMID 26519536]; WRNIP1 (IntAct/BioGRID) [PMID 25609649]; XIAP (BioGRID) [PMID 22072751]; XPO1 (BioGRID) [PMID 26673895]; YAP1 (BioGRID) [PMID 31139191]; ZBP1 (HPRD) [PMID 17618271]; ZC3H12A (BioGRID) [PMID 29920243].
IRF3 is in a complex with CITED1 (CORUM) [PMID 16154084].